Gene set: CHD6
Species: Homo sapiens
Database: Enrichr library Enrichr Submissions TF-Gene Coocurrence
Set type: genes that most often occur with a transcription factor in gene lists submitted by users
Resource: http://amp.pharm.mssm.edu/Enrichr

Genes (299):
ABCA1, ABLIM1, ABR, ADCY1, ADGRL2, AFF3, AGAP1, AHNAK, AKAP12, AKAP13, ALCAM, ANK1, ANK2, ANK3, ANKRD11, APC, APP, ARHGAP32, ARID1A, ARID1B, ARID5B, ASH1L, ATF3, ATP1B1, ATP2B2,
ATP2B4, ATP8A1, ATP9A, ATRX, ATXN1, AURKB, AUTS2, BACH2, BASP1, BAZ2B, BCL11A, BCL11B, BHLHE40, BIRC6, BMPR2, BPTF, BTG2, CACNA1A, CACNA1B, CACNA1C, CACNA1E, CACNA2D1, CADM1, CADPS, CADPS2,
CAMK2B, CAMK2N1, CAMTA1, CASZ1, CCND1, CCND2, CDC42BPA, CDH4, CDK6, CDKN1A, CELF2, CELF4, CELSR1, CHD2, CHD3, CHD7, CHD9, CHEK2, CLU, CNTNAP2, COBL, COL5A1, COLEC11, CREBBP, CRIM1,
CTDSP2, CTNND2, CUX1, CUX2, CYFIP2, DCLK1, DDIT4, DDR2, DLC1, DLG2, DNMT3A, DOCK9, DPYSL2, DST, DUSP1, DUSP4, DUSP6, DYNC1H1, EFNA2, EGFR, EGR1, ENC1, EPHA4, EPRS1, FADS1,
FANCA, FAT1, FGFR1, FGFR2, FLNB, FN1, FOS, FOXN3, FOXO3, FOXP1, FRMD4A, FRY, FRYL, FZD9, GABRB3, GDF15, GPI, GRB10, GSE1, HECA, HERC1, HHAT, HIVEP2, HOOK1, HOOK2,
HOOK3, ID3, IGF1R, IGFBP5, IRS2, ITM2C, ITPR1, ITPR2, JARID2, JMJD1C, JUN, KALRN, KAT6B, KCNMA1, KDM5B, KIAA1217, KIF1A, KIF1B, KIF21A, KIF26B, KIF5C, KLF4, KLF6, KMT2A, KMT2C,
LCOR, LGALS12, LIMCH1, LMO7, LPAR1, LPP, LRIG1, LRP1, MACF1, MAFB, MAGI1, MAP1B, MAP2, MAPT, MAST4, MCF2L, MED13L, MEF2C, MELTF, MICAL2, MLF2, MRTFA, MTSS1, MYCBP2, MYH10,
MYH9, MYO10, MYO5A, NAV1, NAV2, NBEA, NCAM1, NCOA3, NCOR2, NDRG1, NEDD4L, NF1, NFASC, NFAT5, NFIA, NFIB, NPPC, NRCAM, NRP1, NRP2, NRXN1, NRXN2, NRXN3, NSD1, NTRK2,
NUAK1, OLFM1, PBX1, PCDH7, PCDHB16, PCLO, PDE4D, PDE4DIP, PDPK1, PDZD2, PIGU, PIK3R1, PITRM1, PKN1, PLCB1, PLEKHA6, PLK2, PLXNA2, PLXNA4, PMEPA1, POLR1G, PPP1R9A, PREX1, PRG2, PRKCA,
PRKCB, PRKCE, PRKCSH, PRNP, PRRC2C, PSD3, PTCH1, PTP4A3, PTPN14, PTPRD, PTPRF, PTPRT, PXDN, RAP1GAP, RAP1GAP2, RERE, RHOB, RIMS2, ROBO1, ROBO2, RORA, RUNX1T1, RYR2, SATB1, SDK1,
SEMA6D, SERPINB8, SGK1, SH3PXD2A, SHANK2, SLC38A1, SMARCA2, SMIM29, SORBS2, SORL1, SOX4, SPTBN1, SRGAP3, SULF2, SVIL, SYNE1, SYNE2, SYT1, SYT7, TANC2, TCF4, TENM4, TIAM1, TIMP2, TINAGL1,
TNIK, TNRC6B, TNS1, TNS3, TRAF3, TRIM2, TRIO, TRPS1, TXNIP, UBR4, UTRN, VEGFA, VPS13C, VPS13D, VSIG2, WDFY3, WNK1, ZBTB16, ZBTB20, ZFHX3, ZFP36L1, ZMIZ1, ZMYND8, ZNF462
